biotin carboxylase activity
Caenorhabditis elegans, Gene Ontology annotations

Catalysis of the reaction: ATP + biotin-carboxyl-carrier protein + CO2 = ADP + phosphate + carboxybiotin-carboxyl-carrier protein.

Identifier: GO:0004075
Parent terms: is a ligase activity, forming carbon-nitrogen bonds
Aspect: molecular function
Evidence codes: IEA electronic annotation

Genes annotated directly (3):
- pod-2 (acetyl-CoA carboxylase;biotin carboxylase): enables, IEA
- T28F3.5 (acetyl-CoA carboxylase): enables, IEA
- mccc-1 (Methylcrotonoyl-CoA carboxylase subunit alpha, mitochondrial): enables, IEA
